Organism: Homo sapiens
Source: Harmonizome dataset HMDB Metabolites of Enzymes
Set type: metabolite
Association: protein-metabolite associations by manual literature curation
Measurement: association by literature curation

Genes (34):
- LIPE (lipase E, hormone sensitive type)
- LIPA (lipase A, lysosomal acid type)
- APOA4 (apolipoprotein A4)
- CPT1A (carnitine palmitoyltransferase 1A)
- CES1 (carboxylesterase 1)
- DGAT1 (diacylglycerol O-acyltransferase 1)
- DGAT2 (diacylglycerol O-acyltransferase 2)
- LIPC (lipase C, hepatic type)
- LIPG (lipase G, endothelial type)
- APOA1 (apolipoprotein A1)
- MTTP (microsomal triglyceride transfer protein)
- CD36 (CD36 molecule (CD36 blood group))
- LIPF (lipase F, gastric type)
- PNPLA3 (patatin like domain 3, 1-acylglycerol-3-phosphate O-acyltransferase)
- CPT2 (carnitine palmitoyltransferase 2)
- APOC3 (apolipoprotein C3)
- APOB (apolipoprotein B)
- CPT1B (carnitine palmitoyltransferase 1B)
- PNLIP (pancreatic lipase)
- SLC27A1 (solute carrier family 27 member 1)
- PNLIPRP1 (pancreatic lipase related protein 1)
- LPL (lipoprotein lipase)
- CEL (carboxyl ester lipase)
- P4HB (prolyl 4-hydroxylase subunit beta)
- CETP (cholesteryl ester transfer protein)
- MGLL (monoglyceride lipase)
- MOGAT1 (monoacylglycerol O-acyltransferase 1)
- MOGAT2 (monoacylglycerol O-acyltransferase 2)
- MOGAT3 (monoacylglycerol O-acyltransferase 3)
- PLB1 (phospholipase B1)
- PNLIPRP2 (pancreatic lipase related protein 2 (gene/pseudogene))
- PNPLA4 (patatin like domain 4, phospholipase and triacylglycerol lipase)
- APOE (apolipoprotein E)
- APOA5 (apolipoprotein A5)

Set: TG(14:0/22:5(4Z,7Z,10Z,13Z,16Z)/20:4(8Z,11Z,14Z,17Z))
Link: http://www.hmdb.ca/metabolites/HMDB42746
